GO term: glycogen biosynthetic process
Species: Canis lupus familiaris
Database: Gene Ontology annotations
Description: The chemical reactions and pathways resulting in the formation of glycogen, a polydisperse, highly branched glucan composed of chains of D-glucose residues.
Identifier: GO:0005978
Synonyms: glycogen anabolism; glycogen biosynthesis; glycogen formation; glycogen synthesis
Parent terms: is a glycogen metabolic process; is a glucan biosynthetic process
Aspect: biological process
Evidence codes: IBA biological aspect of ancestor; IEA electronic annotation

Genes annotated directly (2):
- GYS2 (glycogen synthase 2): involved in, IEA; IBA
- GYS1 (glycogen synthase 1): involved in, IEA; IBA

Genes annotated directly: involved in, IEA (11):
PGM2, GYG1, GBE1, NHLRC1, ACADM, AGL, NR1D1, UGP2, EPM2A, PPP1R3C, GYG2
